odontoblast
Danio rerio, Alliance of Genome Resources curated wild-type expression

Skeletogenic cell that  secretes dentine matrix, is derived from the tooth pulp.

Identifier: ZFA:0009029
Synonyms: odontoblasts
Parent terms: is a anatomical entity; is a cell; part of tooth pulp
Aspect: zebrafish anatomy

Genes expressed here (8):
- scpp5 (secretory calcium-binding phosphoprotein 5): (Adult, RNA in situ) PMID:19255778; (Adult, RNA in situ) PMID:34690799
- spp1 (secreted phosphoprotein 1): (Adult, RNA in situ) PMID:19255778
- enam (enamelin): (Adult, RNA in situ) PMID:33506188
- gja1b (gap junction protein alpha 1b): (Larval:Protruding-mouth, RNA in situ) PMID:30867839
- scpp1 (secretory calcium-binding phosphoprotein 1): (Adult, RNA in situ) PMID:19255778
- dpt (dermatopontin): (Adult, RNA in situ) PMID:23266816
- sparc (secreted protein, acidic, cysteine-rich (osteonectin)): (Adult, RNA in situ) PMID:19255778
- col1a1a (collagen, type I, alpha 1a): (Adult, RNA in situ) PMID:19255778
